Organism: Homo sapiens
Source: Gene Ontology annotations
Aspect: molecular function
Evidence codes: IDA direct assay; IEA electronic annotation; IMP mutant phenotype; IPI physical interaction; ISS sequence or structural similarity

Genes annotated directly (23):
- PPARG (peroxisome proliferator activated receptor gamma): enables, IMP PMID:22292086
- NDFIP2 (Nedd4 family interacting protein 2): enables, IPI with NEDD4 PMID:12796489
- WBP2NL (WBP2 N-terminal like): enables, ISS PMID:17289678
- TREX1 (three prime repair exonuclease 1): enables, IEA
- SCNN1B (sodium channel epithelial 1 subunit beta): enables, IPI with NEDD4 PMID:10642508; IEA
- PRRG4: enables, IDA PMID:23873930
- WBP11: enables, IPI with WBP4 PMID:19592703
- NFE2 (nuclear factor, erythroid 2): enables, IDA PMID:9305852; IPI with NEDD4 PMID:9305852; IPI with YAP1 PMID:9305852
- TP63 (tumor protein p63): enables, IPI with STXBP4 PMID:19451233
- LITAF (lipopolysaccharide induced TNF factor): enables, IPI with WWOX PMID:15064722
- KIF20B (kinesin family member 20B): enables, IPI with PIN1 PMID:11470801
- TNK2 (tyrosine kinase non receptor 2): enables, ISS
- DAZAP2 (DAZ associated protein 2): enables, IPI with NEDD4 PMID:11342538
- SCNN1A (sodium channel epithelial 1 subunit alpha): enables, IPI with NEDD4 PMID:10642508; IEA
- RAPGEF2 (Rap guanine nucleotide exchange factor 2): enables, IDA PMID:10548487; IDA PMID:11598133
- SCNN1G (sodium channel epithelial 1 subunit gamma): enables, IPI with NEDD4 PMID:10642508; IEA
- CDC25C (cell division cycle 25C): enables, IPI with PIN1 PMID:10037602
- TRAF4 (TNF receptor associated factor 4): enables, IPI with SMURF1 PMID:19937093
- WBP1: enables, IPI with WWOX PMID:15064722; ISS; IEA
- ENTREP3 (endosomal transmembrane epsin interactor 3): enables, IPI with WWOX PMID:15064722
- ENAH (ENAH actin regulator): enables, IPI with APBB1 PMID:17686488
- SHISA5 (shisa family member 5): enables, IPI with WWOX PMID:15064722
- PMEPA1 (prostate transmembrane protein, androgen induced 1): enables, IPI with NEDD4 PMID:12907594

GO term: WW domain binding
Binding to a WW domain of a protein, a small module composed of 40 amino acids and plays a role in mediating protein-protein interactions via proline-rich regions.
Identifier: GO:0050699
Parent terms: is a protein domain specific binding
